# actin cortical patch localization

Organism: Aspergillus nidulans FGSC A4
Source: Gene Ontology annotations
Aspect: biological process
Evidence codes: IDA direct assay; IEA electronic annotation; IMP mutant phenotype

Any process in which actin cortical patches are transported to, or maintained in, a specific location. An actin cortical patch is a discrete actin-containing structure found just beneath the plasma membrane in fungal cells.

Genes annotated directly (1):
- myoA: acts upstream of or within, IDA PMID:10658211; IMP PMID:10658211

Genes annotated directly: involved in, IEA (5):
ANIA_08831, ANIA_02516, ANIA_07760, ANIA_04168, ANIA_06341

Identifier: GO:0051666
Synonyms: actin cortical patch localisation; establishment and maintenance of actin cortical patch localization
Parent terms: is a cellular localization
